microRNA set: cytidylyltransferase activity
Species: Homo sapiens
Database: miEAA, miRPathDB GO Molecular function mature

microRNAs (1):
hsa-miR-324-5p
